GO term: establishment of meiotic sister chromatid cohesion
Species: Macaca mulatta
Database: Gene Ontology annotations
Description: The process in which the sister chromatids of a replicated chromosome become joined along the entire length of the chromosome during S phase during a meiotic cell cycle.
Identifier: GO:0034089
Parent terms: is a establishment of sister chromatid cohesion; part of meiotic sister chromatid cohesion
Aspect: biological process
Evidence codes: IBA biological aspect of ancestor

Genes annotated directly (1):
- STAG3 (STAG3 cohesin complex component): involved in, IBA
